Relations of Homo sapiens YWHAB in MSigDB transcription factor motif sets, through Pathway Commons

YWHAB has its expression controlled by ELK1; GABPA; GABPB2; JUN; MAZ; POU2F1; SP1.